Organism: Mus musculus
Source: miEAA, GO Annotations indirect mature

microRNAs (3):
mmu-miR-1969 mmu-miR-5124a mmu-miR-3473c

microRNA set: tumor necrosis factor receptor superfamily complex (GO:0002947)
